# Anisocytosis MP:0002642

Organism: Mus musculus
Source: Enrichr library MGI Mammalian Phenotype Level 4 2024
Set type: genes associated with a phenotype
Resource: http://www.informatics.jax.org/

Genes (42):
- Epor (erythropoietin receptor)
- Lig1 (ligase I, DNA, ATP-dependent)
- Hba-a1 (hemoglobin alpha, adult chain 1)
- Rasa3 (RAS p21 protein activator 3)
- Hbb (hemoglobin beta chain complex)
- Chordc1 (cysteine and histidine rich domain containing 1)
- Klf1 (Kruppel-like transcription factor 1 (erythroid))
- Ank1 (ankyrin 1, erythroid)
- Mir451a (microRNA 451a)
- Trf (transferrin)
- Ahsp (alpha hemoglobin stabilizing protein)
- Fech (ferrochelatase)
- Cdk5rap2 (CDK5 regulatory subunit associated protein 2)
- Nfe2l2 (nuclear factor, erythroid derived 2, like 2)
- Abcg5 (ATP binding cassette subfamily G member 5)
- Man2a1 (mannosidase 2, alpha 1)
- Npm1 (nucleophosmin 1)
- Bnip3l (BCL2/adenovirus E1B interacting protein 3-like)
- Uros (uroporphyrinogen III synthase)
- Hba-x (hemoglobin X, alpha-like embryonic chain in Hba complex)
- Cpox (coproporphyrinogen oxidase)
- Tal1 (T cell acute lymphocytic leukemia 1)
- Prkag1 (protein kinase, AMP-activated, gamma 1 non-catalytic subunit)
- Sptb (spectrin beta, erythrocytic)
- Wdr45 (WD repeat domain 45)
- Jak1 (Janus kinase 1)
- Ep300 (E1A binding protein p300)
- Fbxo7 (F-box protein 7)
- Exoc6 (exocyst complex component 6)
- Pdgfrb (platelet derived growth factor receptor, beta polypeptide)
- Foxp3 (forkhead box P3)
- Slc40a1 (solute carrier family 40 (iron-regulated transporter), member 1)
- Prkab1 (protein kinase, AMP-activated, beta 1 non-catalytic subunit)
- Prdx1 (peroxiredoxin 1)
- Slc11a2 (solute carrier family 11 (proton-coupled divalent metal ion transporters), member 2)
- Mir144 (microRNA 144)
- Jak2 (Janus kinase 2)
- Spta1 (spectrin alpha, erythrocytic 1)
- Hmox1 (heme oxygenase 1)
- Hk1 (hexokinase 1)
- E2f4 (E2F transcription factor 4)
- Atp4a (ATPase, H+/K+ exchanging, gastric, alpha polypeptide)
